Organism: Rattus norvegicus
Source: miEAA, miRBase Seed family mature

microRNAs (1):
rno-miR-106b-3p

microRNA set: CGCACUG
